Organism: Homo sapiens
Source: MSigDB 2026.2.Hs, GO biological process

Members (7):
LEP, GLA, IL1B, ESR1, GCH1, INS, NOSIP

Gene set: GOBP_REGULATION_OF_NITRIC_OXIDE_SYNTHASE_ACTIVITY
regulation of nitric-oxide synthase activity
Exact source: GO:0050999
